Relations of Homo sapiens LAS1L in curated interaction databases, through Pathway Commons

LAS1L interacts with ADARB1 (BioGRID) [PMID 32433965]; AGO1 (IntAct) [PMID 17932509]; AIM2 (IntAct/BioGRID) [PMID 25665578]; APEX1 (BioGRID) [PMID 34079125]; ARHGAP24 (BioGRID) [PMID 36168627]; ATF2 (BIND) [PMID 15546613]; AURKAIP1 (IntAct/BioGRID) [PMID 29568061]; B2M (IntAct) [PMID 28169297]; BARD1 (BioGRID) [PMID 22990118]; BLK (BioGRID) [PMID 36736316]; BMI1 (BioGRID) [PMID 24457600]; BRD4 (BioGRID) [PMID 30554943]; C1QBP (IntAct) [PMID 28565870]; C9orf78 (BioGRID) [PMID 35241646]; CAND1 (IntAct/BioGRID) [PMID 21145461]; CAPRIN1 (BioGRID) [PMID 35271311]; CBX1 (IntAct/BioGRID) [PMID 26496610]; CBX6 (IntAct/BioGRID) [PMID 21282530, 33961781]; CCNF (BioGRID) [PMID 33729478, 36114006]; CDC5L (IntAct/BioGRID) [PMID 20467437]; CDK7 (IntAct/BioGRID) [PMID 29568061]; CDK8 (IntAct/BioGRID) [PMID 29568061]; CENPA (BioGRID) [PMID 34079125]; CEP250 (BioGRID) [PMID 23443559]; CFTR (IntAct) [PMID 36012204].
LAS1L interacts with CHD3 (BioGRID) [PMID 28977666]; CHD4 (BioGRID) [PMID 28977666]; CIT (BioGRID) [PMID 31586073]; COIL (BioGRID) [PMID 34079125]; CSNK2A2 (IntAct/BioGRID) [PMID 32707033]; CTCF (BIND/BioGRID) [PMID 15669143, 35271311]; CUL3 (IntAct/BioGRID) [PMID 21145461, 35563538]; CUL7 (BioGRID) [PMID 24711643]; DCPS (BioGRID) [PMID 29478914]; DDOST (BioGRID) [PMID 35271311]; DDRGK1 (BioGRID) [PMID 32807901]; DDX23 (BioGRID) [PMID 34079125]; DHX40 (BioGRID) [PMID 34079125]; DNAJC7 (BioGRID) [PMID 33957083]; DNTTIP1 (BioGRID) [PMID 35271311]; DOT1L (BioGRID) [PMID 35850772]; DRG1 (BioGRID) [PMID 35271311]; DUSP16 (IntAct/BioGRID) [PMID 28330616]; E2F1 (BIND) [PMID 11799066, 11799067]; E2F2 (BIND) [PMID 11799066]; E2F3 (BIND) [PMID 11799066]; E2F4 (BIND) [PMID 11799066, 11799067, 15525513, 15782160]; ECT2 (BioGRID) [PMID 22990118]; EGLN3 (BioGRID) [PMID 26972000]; EIF2AK2 (IntAct/BioGRID) [PMID 32707033].
LAS1L interacts with ESR1 (IntAct/BioGRID) [PMID 31527615]; ESR2 (IntAct) [PMID 21182203]; ETS1 (IntAct) [PMID 20195357]; ETV3 (IntAct/BioGRID) [PMID 35140242]; FBL (IntAct/BioGRID) [PMID 29568061, 34079125]; FBXO32 (BioGRID) [PMID 33462405]; FOS (IntAct) [PMID 20195357]; FOXA1 (BioGRID) [PMID 27926873]; H2AB1 (BioGRID) [PMID 33961781]; H2BC10 (BioGRID) [PMID 34079125]; H2BC4 (BioGRID) [PMID 34079125]; H2BC6 (BioGRID) [PMID 34079125]; H2BC7 (BioGRID) [PMID 34079125]; H2BC8 (BioGRID) [PMID 34079125]; H3-3A (BIND) [PMID 15669143]; H3-3B (BIND) [PMID 15669143]; H4C1 (BioGRID) [PMID 30804502]; H4C11 (BioGRID) [PMID 30804502]; H4C12 (BioGRID) [PMID 30804502]; H4C13 (BioGRID) [PMID 30804502]; H4C14 (BioGRID) [PMID 30804502]; H4C15 (BioGRID) [PMID 30804502]; H4C16 (BioGRID) [PMID 30804502]; H4C2 (BioGRID) [PMID 30804502]; H4C3 (BioGRID) [PMID 30804502].
LAS1L interacts with H4C4 (BioGRID) [PMID 30804502]; H4C5 (BioGRID) [PMID 30804502]; H4C6 (BioGRID) [PMID 30804502]; H4C8 (BioGRID) [PMID 30804502]; H4C9 (BioGRID) [PMID 30804502]; HAX1 (BioGRID) [PMID 32877691]; HNF4A (BIND) [PMID 14988562]; HNRNPH1 (BioGRID) [PMID 26760575]; IFI16 (IntAct/BioGRID) [PMID 25665578, 25693804]; ILF3 (BioGRID) [PMID 29395067]; IMMP2L (IntAct/BioGRID) [PMID 31617661]; IPO5 (BioGRID) [PMID 22190735, 33961781, 35271311]; JAK3 (IntAct/BioGRID) [PMID 32707033]; JUN (BIND) [PMID 15546613]; KBTBD4 (BioGRID) [PMID 35379950]; KLF16 (IntAct/BioGRID) [PMID 35140242]; L3MBTL1 (IntAct/BioGRID) [PMID 27705803]; LGALS9 (BioGRID) [PMID 31995728]; LHX1 (IntAct/BioGRID) [PMID 35140242]; LIMK1 (IntAct/BioGRID) [PMID 32707033]; LMNB1 (BioGRID) [PMID 35271311]; LRRK2 (IntAct) [PMID 24725412, 31046837]; MAD2L2 (BioGRID) [PMID 30154076]; MAGED2 (BioGRID) [PMID 33961781]; MALAT1 (BioGRID) [PMID 28973437].
LAS1L interacts with MDC1 (BioGRID) [PMID 22990118]; MEN1 (BioGRID) [PMID 35850772]; MNDA (IntAct/BioGRID) [PMID 25665578]; MTDH (IntAct/BioGRID) [PMID 34591612]; MYC (IntAct/BioGRID) [PMID 17353931, 29467282, 30415952, 36424410]; NDN (IntAct) [PMID 32529326]; NES (IntAct/BioGRID) [PMID 26496610]; NEUROG3 (BioGRID) [PMID 33961781]; NIFK (BioGRID) [PMID 34079125]; NOL9 (BioGRID) [PMID 22190735, 24981860, 26344197, 33961781]; NOP56 (BioGRID) [PMID 34079125]; NPM1 (BioGRID) [PMID 33961781, 35271311]; NPM3 (IntAct/BioGRID) [PMID 24981860, 33961781, 35271311]; NR2C2 (BioGRID) [PMID 30463901]; NRBP2 (IntAct/BioGRID) [PMID 32707033]; NTRK1 (BioGRID) [PMID 25921289]; NUP43 (BioGRID) [PMID 37689310]; OBSL1 (BioGRID) [PMID 24711643]; OST4 (BioGRID) [PMID 35271311]; PARP1 (BioGRID) [PMID 34079125, 35013556]; PASK (BioGRID) [PMID 24778252]; PELP1 (IntAct/BioGRID) [PMID 20442285, 21326211, 22190735, 22872859, 22939629, 24981860 and 1 more]; PKN3 (IntAct/BioGRID) [PMID 32707033]; PLEKHA4 (BioGRID) [PMID 31091453]; PNKP (IntAct/BioGRID) [PMID 17353931].
LAS1L interacts with POLR1E (BioGRID) [PMID 34079125]; POLR1G (BioGRID) [PMID 34079125]; POLR2A (BIND) [PMID 15899964]; PPP1R15A (IntAct) [PMID 29109149]; PRKN (BioGRID) [PMID 35509820]; PSKH1 (IntAct/BioGRID) [PMID 32707033]; PSME3 (BioGRID) [PMID 35271311]; PSPC1 (BioGRID) [PMID 35271311]; PYHIN1 (IntAct/BioGRID) [PMID 25665578, 28077445]; RACK1 (BioGRID) [PMID 35271311]; RAF1 (IntAct/BioGRID) [PMID 27173435, 36244648]; RARA (BioGRID) [PMID 33961781, 35271311]; RBL1 (BIND) [PMID 11799066]; RBL2 (BIND) [PMID 11799066, 15525513]; RBM39 (BioGRID) [PMID 28302793]; RBM42 (BioGRID) [PMID 35271311]; RBM8A (BioGRID) [PMID 35271311]; RCHY1 (BioGRID) [PMID 34091597]; RNF113A (BioGRID) [PMID 35819319]; RNF2 (BioGRID) [PMID 24457600]; RPGRIP1L (IntAct/BioGRID) [PMID 30021884]; RPL10 (IntAct/BioGRID) [PMID 26496610]; RPL31 (BioGRID) [PMID 34079125]; RPL5 (BioGRID) [PMID 35271311]; RPN1 (BioGRID) [PMID 35271311].
LAS1L interacts with RPN2 (BioGRID) [PMID 35271311]; RPS16 (BioGRID) [PMID 35271311]; RPS24 (BioGRID) [PMID 34079125]; RPS6 (IntAct/BioGRID) [PMID 29568061, 34079125]; RRP1B (IntAct) [PMID 20926688]; SCARB2 (IntAct/BioGRID) [PMID 30833792]; SENP3 (IntAct/BioGRID) [PMID 21326211, 22190735, 22872859, 26511642, 33961781]; SIRT6 (BioGRID) [PMID 34244565]; SIRT7 (BioGRID) [PMID 22586326]; SLC16A10 (BioGRID) [PMID 35271311]; SLX9 (BioGRID) [PMID 34780483]; SMARCAD1 (BioGRID) [PMID 21549307]; SMC5 (IntAct) [PMID 36373674]; SNIP1 (BioGRID) [PMID 30404004]; SNRNP40 (BioGRID) [PMID 37689310]; SOCS6 (BioGRID) [PMID 28883622]; SOX2 (IntAct/BioGRID) [PMID 23667531]; SPRTN (BioGRID) [PMID 33567341]; SRP19 (BioGRID) [PMID 35271311]; SRP68 (BioGRID) [PMID 35271311]; SRP72 (BioGRID) [PMID 35271311]; SRP9 (BioGRID) [PMID 35271311]; SRPK1 (IntAct/BioGRID) [PMID 32707033]; SRPK2 (IntAct/BioGRID) [PMID 32707033]; SRPK3 (IntAct/BioGRID) [PMID 32707033].
LAS1L interacts with STAU1 (BioGRID) [PMID 36232890]; STIP1 (BioGRID) [PMID 33239621]; STT3B (BioGRID) [PMID 35271311]; SUMO2 (BioGRID) [PMID 19394292, 32786267]; TAF1 (BIND) [PMID 15899964]; TEX10 (BioGRID) [PMID 22190735, 22872859, 22939629, 26344197]; TIPARP (BioGRID) [PMID 35439318]; TNFRSF13B (BioGRID) [PMID 33961781]; TRIM67 (BioGRID) [PMID 36215168]; TSC22D1 (IntAct) [PMID 17353931]; TUBB (BioGRID) [PMID 33961781]; UBC (BioGRID) [PMID 16196087]; UFL1 (BioGRID) [PMID 32807901]; UTP4 (BioGRID) [PMID 34079125]; WDR18 (BioGRID) [PMID 22190735, 22872859, 24981860, 26344197, 33961781]; WDR5 (IntAct) [PMID 15960975]; XPO1 (BioGRID) [PMID 26673895]; XRN2 (BioGRID) [PMID 29395067]; ZBTB2 (BioGRID) [PMID 33301849]; ZNF330 (BioGRID) [PMID 34079125]; ZNF746 (BioGRID) [PMID 25315684].
LAS1L is in a complex with ASH2L (CORUM) [PMID 15960975]; C17orf49 (CORUM) [PMID 15960975]; CHD8 (CORUM) [PMID 15960975]; E2F6 (CORUM) [PMID 15960975]; HCFC1 (CORUM) [PMID 15960975]; HSPA4 (CORUM) [PMID 15960975]; INO80C (CORUM) [PMID 15960975]; KANSL1 (CORUM) [PMID 15960975]; KAT8 (CORUM) [PMID 15960975]; KMT2A (CORUM) [PMID 15960975]; MCRS1 (CORUM) [PMID 15960975]; MDN1 (IntAct) [PMID 14681455, 22872859, 35355014, 36351913]; MGAM (CORUM) [PMID 15960975]; NOL9 (IntAct/CORUM) [PMID 14681455, 22190735, 22872859, 35355014, 36351913]; PELP1 (IntAct/CORUM) [PMID 14681455, 15960975, 22190735, 22872859, 35355014, 36351913]; PHF20 (CORUM) [PMID 15960975]; PRPF31 (CORUM) [PMID 15960975]; RBBP5 (CORUM) [PMID 15960975]; RNF2 (CORUM) [PMID 15960975]; RUVBL1 (CORUM) [PMID 15960975]; SENP3 (IntAct/CORUM) [PMID 14681455, 15960975, 22190735, 22872859, 35355014, 36351913]; TAF1 (CORUM) [PMID 15960975]; TAF4 (CORUM) [PMID 15960975]; TAF6 (CORUM) [PMID 15960975]; TAF7 (CORUM) [PMID 15960975].
LAS1L is in a complex with TAF9 (CORUM) [PMID 15960975]; TEX10 (IntAct/CORUM) [PMID 14681455, 15960975, 22190735, 22872859, 35355014, 36351913]; WDR18 (IntAct/CORUM) [PMID 14681455, 22190735, 22872859, 35355014, 36351913]; WDR5 (CORUM) [PMID 15960975].